ABL1 (ABL proto-oncogene 1, non-receptor tyrosine kinase)
Homo sapiens, KEA3, PhosD.All library

Content: substrates predicted by PhosD

Predicted substrates (1415):
ABAT, ABCA1, ABCE1, ABCG5, ABI1, ABI2, ABI3, ABI3BP, ABL1, ABL2, ABR, ACAP1, ACTN1, ACTN4, ADAP1, AFAP1, AFG3L2, AGAP2, AGER, AHR, AHRR, AIP, AKAP13, AKT1, AKT2,
ALAS1, ALCAM, ALK, AMBRA1, AMPH, ANK2, ANK3, ANKRD11, ANKRD13A, ANKRD13B, ANKS1A, ANKS1B, ANKZF1, AP1B1, AP1G1, AP1G2, AP2A1, AP2A2, AP2B1, AP3D1, APAF1, APBA3, APBB1, APBB2, APBB3,
APC, APC2, APPL1, AR, ARAF, ARFGEF1, ARHGAP1, ARHGAP17, ARHGAP32, ARHGAP8, ARHGDIA, ARHGEF11, ARHGEF15, ARHGEF2, ARHGEF5, ARHGEF7, ARID1A, ARID1B, ARID4A, ARID4B, ARIH1, ARIH2, ARMC6, ARMC8, ARNT,
ARNT2, ARPC1B, ARR3, ARRB1, ARRB2, ASAP1, ASAP2, ASAP3, ASB16, ASB2, ASB3, ASCC3, ATAD2, ATAD3A, ATAD3B, ATF1, ATF2, ATF3, ATF4, ATM, ATP5F1B, ATP6V1H, ATR, ATXN10, AURKA,
AURKB, AXL, BACH1, BAG1, BAG3, BAG6, BAIAP2, BARD1, BATF, BATF3, BAZ1B, BBS7, BCAR1, BCL10, BCL3, BCR, BHLHE41, BIN1, BIRC2, BIRC3, BIRC6, BIRC7, BIRC8, BLK, BLM,
BLNK, BMI1, BMP2K, BMX, BOC, BRCA1, BRF1, BTAF1, BTK, BTLA, BTRC, BUB1, BUB1B, BUB3, BZW1, BZW2, C2CD5, CAB39, CABLES1, CABLES2, CALML3, CALR, CALU, CAMK2A, CAMK2D,
CAND1, CAPN1, CAPN2, CARD11, CARD8, CASK, CASP1, CASP10, CASP14, CASP2, CASP3, CASP6, CASP7, CASP8, CASP9, CASS4, CAT, CBL, CBLB, CBLC, CBLL1, CBX1, CBX3, CBX4, CBX5,
CBX8, CCNA1, CCNA2, CCNB1, CCNC, CCND1, CCND2, CCND3, CCNE1, CCNG1, CCNH, CCNT1, CCNT2, CD19, CD2, CD22, CD28, CD2AP, CD300LF, CD33, CD3E, CD4, CD7, CD79A, CD79B,
CDC16, CDC20, CDC27, CDC6, CDK1, CDK11B, CDK14, CDK16, CDK18, CDK2, CDK3, CDK4, CDK5, CDK5R1, CDK5R2, CDK6, CDK7, CDK8, CDK9, CDKL5, CDKN2A, CDKN2C, CDON, CDYL, CEACAM1,
CEBPA, CEBPB, CEBPD, CEBPE, CEBPG, CEBPZ, CELSR2, CELSR3, CEP164, CFTR, CHD3, CHD4, CHD5, CHD8, CHD9, CHEK1, CHEK2, CHL1, CHN1, CHN2, CHTF18, CHUK, CIB1, CIP2A, CISH,
CKAP5, CLK2, CLPX, CLTC, CLTCL1, CNKSR1, CNOT9, CNTFR, CNTN2, CNTNAP1, COP1, COPA, COPB1, COPB2, COPG1, COPG2, COPS2, COPS3, COPS4, CORO1C, CORO7, CPNE1, CRB2, CREB1, CREB3,
CREB5, CREBBP, CRELD1, CRELD2, CRK, CRKL, CSE1L, CSF2RB, CSK, CSNK1A1, CSNK1D, CSNK1E, CSNK1G2, CSNK2A1, CSNK2A2, CSRP1, CTNNB1, CTNND1, CTNND2, CTTN, CTTNBP2, CUBN, CUL7, CYTH2, DAAM1,
DAB1, DAB2, DAB2IP, DAG1, DAPP1, DAXX, DBNL, DCAF1, DCAF7, DCC, DCLK1, DCLK3, DDB1, DDB2, DDIT3, DDR1, DDX1, DDX17, DDX18, DDX19B, DDX20, DDX21, DDX23, DDX24, DDX27,
DDX39A, DDX39B, DDX3X, DDX3Y, DDX41, DDX47, DDX5, DDX50, DDX54, DDX6, DDX60, DEF6, DENND3, DGCR8, DGKZ, DHX15, DHX30, DHX37, DHX9, DIAPH3, DLG1, DLG4, DLG5, DMC1, DNAAF5,
DNAH2, DNM1, DNM2, DNM3, DNMBP, DOCK1, DOCK2, DOCK3, DOCK4, DOK1, DOK2, DOK3, DOK4, DOK5, DOK6, DPF2, DST, DTX1, DTX3L, DUSP15, DUSP23, DUSP3, DYNC1H1, DYRK1A, DYRK1B,
ECT2, EDC4, EED, EEF1E1, EEF1G, EFS, EGFR, EHMT2, EIF2AK2, EIF2B5, EIF2D, EIF3I, EIF4A1, EIF4G1, EIF4G3, ELOB, ELP2, ELP3, ENAH, EP300, EP400, EPAS1, EPB41, EPB41L3, EPB41L5,
EPHA2, EPHA3, EPHB1, EPHB2, EPHB3, EPHB4, EPOR, EPS15, EPS8, EPS8L1, EPS8L2, EPS8L3, ERBB2, ERBB3, ERBB4, ERCC3, ERG, ESR1, ESR2, ESRRA, ESRRB, ESRRG, ETS1, ETS2, ETV6,
EVL, EWSR1, EXOC8, EZR, FANCL, FAS, FBXW11, FBXW2, FBXW4, FBXW7, FBXW8, FCGR1A, FCGR2A, FCGR2B, FCGR2C, FCGR3A, FCHSD2, FCRL3, FEM1B, FER, FERMT2, FES, FGD1, FGFR1, FGFR2,
FGFR4, FGR, FHL1, FHL2, FHL3, FIS1, FKBP4, FKBP5, FKBP8, FKBPL, FLNA, FLNB, FLNC, FLT1, FLT3, FN1, FNBP1, FNBP1L, FOS, FOSL1, FOSL2, FRK, FRS2, FSD1, FUS,
FYB1, FYN, GAB1, GAB2, GAB3, GAD1, GAK, GAREM1, GAS7, GATA1, GATA2, GATA3, GCN1, GEMIN5, GHR, GIT1, GNB1, GNB2, GNB4, GOT1, GPD2, GPS1, GPX1, GPX2, GRAP,
GRAP2, GRB10, GRB14, GRB2, GRB7, GRK2, GRK5, GSK3A, GSK3B, GSTK1, GSTM3, GSTO1, GSTZ1, GTF2B, GTF2H1, GTF3C2, GTF3C3, HCFC1, HCK, HCLS1, HEATR1, HEATR3, HECW2, HELLS, HELQ,
HERC1, HES1, HIF1A, HIP1, HIPK2, HIPK3, HMGB1, HNF4A, HOMER1, HOMER3, HPCAL1, HRNR, HSP90AA1, HSP90AB1, HSP90B1, HSPBP1, HTT, HUWE1, IBTK, ICAM1, ID4, IFI16, IFNAR1, IFNAR2, IFNGR1,
IFNGR2, IFRD1, IGF1R, IGFBP3, IGSF21, IGSF8, IKBKB, IKBKE, IL12RB2, IL23R, IL2RB, IL2RG, IL3RA, IL4R, IL5RA, IL6ST, ILK, INPP5D, INPPL1, INSR, IPO11, IPO13, IPO4, IPO5, IPO7,
IPO8, IPO9, IQGAP1, IQGAP2, IQGAP3, IRAK1, IRS1, IRS2, IRS4, ISG15, ISL1, ITCH, ITK, ITSN1, ITSN2, JAK1, JAK2, JAK3, JDP2, JUN, JUNB, JUND, JUP, KANK1, KANK2,
KAT2A, KAT2B, KAT5, KAT6A, KAT7, KCNIP3, KCNJ3, KDM6B, KDR, KIDINS220, KIF1A, KIF22, KIR2DL3, KIT, KMT2C, KMT2D, KNDC1, KPNA1, KPNA2, KPNA3, KPNA4, KPNB1, L3MBTL1, L3MBTL3, LAMA5,
LATS1, LATS2, LCK, LCP2, LEPR, LGALS1, LGALS3, LGALS7, LGALS8, LGALS9, LIFR, LIMK1, LINGO1, LMO4, LMTK1, LMTK2, LONP1, LPP, LRBA, LRIG1, LRP1, LRP2, LRPPRC, LRRK1, LRRK2,
LRSAM1, LTBP2, LTK, LTN1, LYL1, LYN, MACF1, MAFB, MAGI1, MAGI2, MALT1, MAP2K1, MAP2K2, MAP2K3, MAP2K4, MAP2K7, MAP3K1, MAP3K10, MAP3K11, MAP3K12, MAP3K14, MAP3K2, MAP3K3, MAP3K4, MAP3K5,
MAP3K7, MAP4K1, MAP4K3, MAP4K4, MAP4K5, MAPK1, MAPK10, MAPK13, MAPK14, MAPK3, MAPK4, MAPK6, MAPK7, MAPK8, MAPK8IP1, MAPK8IP2, MAPK9, MAPKAPK2, MAPKAPK5, MARK2, MAST1, MAX, MCM7, MDM4, MDN1,
MED16, MEFV, MET, MICAL1, MICALL2, MID1, MINK1, MITF, MKNK1, MKNK2, MKRN3, MLH1, MLH3, MMS19, MNAT1, MNMIP1, MNT, MOK, MON2, MORC2, MORF4L1, MPIG6B, MPL, MPP1, MST1R,
MTOR, MTSS1, MUC1, MXD1, MYBBP1A, MYC, MYCBP2, MYCN, MYD88, MYL11, MYL12A, MYL6, MYL6B, MYL9, MYLK, MYLK2, MYO7A, MYO9A, MYO9B, MYOD1, NAIP, NAT10, NAT14, NBEA, NBEAL2,
NCAM1, NCAPD3, NCAPG2, NCK1, NCK2, NCKIPSD, NCOA1, NCOA2, NCOA3, NDUFV2, NEB, NEDD4, NEDD4L, NEDD8, NEDD9, NEK11, NEK2, NEK8, NEK9, NELL1, NF2, NFAM1, NFASC, NFAT5, NFATC1,
NFATC2, NFATC3, NFE2, NFE2L1, NFE2L2, NFKB1, NFKB2, NFKBIA, NFKBIB, NFS1, NFX1, NIN, NLK, NLRP1, NLRP10, NOC2L, NOD1, NOD2, NOTCH1, NOTCH2, NOTCH3, NPAS2, NPHS1, NPLOC4, NR0B1,
NR0B2, NR1D2, NR1H2, NR1H3, NR1H4, NR1I2, NR2C1, NR2C2, NR2F1, NR2F6, NR3C1, NR4A1, NR5A1, NR5A2, NRG1, NRXN3, NSD1, NSD2, NSMAF, NTPCR, NTRK1, NTRK2, NTRK3, NUCB1, NUMB,
NUMBL, NUP133, NUP153, OAT, ORC1, OSBPL5, OSMR, OXSR1, P3H1, P4HA1, P4HB, PAAF1, PACSIN1, PACSIN2, PACSIN3, PAK1, PAK2, PAK3, PAK6, PALB2, PALS1, PAN2, PDCD11, PDGFRA, PDGFRB,
PDIA2, PDIA3, PDIA4, PDIA6, PDK1, PDK2, PDK3, PDLIM1, PDLIM7, PDS5A, PDS5B, PEAK1, PECAM1, PEX5, PGR, PHC2, PHLDA1, PHLDA3, PHLDB2, PIK3AP1, PIK3C2A, PIK3C2B, PIK3C3, PIK3CA, PIK3CB,
PIK3CD, PIK3CG, PIK3R1, PIK3R2, PIK3R3, PILRA, PIM1, PIN1, PKN1, PKN2, PKP2, PLA2G4A, PLAA, PLCG1, PLCG2, PLCH1, PLD1, PLD2, PLEKHA1, PLEKHA4, PLK1, PLS3, PLXNB1, PLXNB2, PML,
PMS1, PMS2, PPARG, PPFIA4, PPFIBP2, PPID, PPP1R13B, PPP1R13L, PPP2R1A, PPP2R1B, PPP2R2A, PPP2R2D, PPP2R3A, PPP2R5A, PPP2R5C, PPP2R5E, PPP3R1, PPP5C, PRDX1, PRDX2, PRICKLE3, PRKAA1, PRKACA, PRKCA, PRKCB,
PRKCD, PRKCE, PRKCH, PRKCI, PRKCQ, PRKCSH, PRKCZ, PRKD1, PRKDC, PRKG2, PRKN, PRMT2, PRP4K, PRPF19, PRPF40A, PRPF6, PSMA1, PSMA2, PSMA3, PSMA4, PSMA5, PSMA6, PSMA7, PSMC1, PSMC2,
PSMC3, PSMC4, PSMC5, PSMC6, PSMD1, PSMD10, PSMD2, PSMD3, PSMD5, PSME4, PSTPIP1, PTGES2, PTK2, PTK2B, PTK6, PTK7, PTPN1, PTPN11, PTPN12, PTPN13, PTPN14, PTPN18, PTPN2, PTPN22, PTPN23,
PTPN3, PTPN4, PTPN6, PTPRB, PTPRE, PTPRF, PTPRG, PTPRJ, PTPRK, PTPRM, PTPRO, PTPRR, PTPRS, PTPRU, PTPRZ1, PXN, RAB11FIP5, RACK1, RAD17, RAD18, RAD23A, RAD23B, RAD51, RAD51C, RAD54B,
RAD54L, RAE1, RAF1, RAG1, RALGDS, RALGPS1, RANBP1, RANBP2, RANGAP1, RAP1GDS1, RAPGEF1, RAPGEF2, RAPH1, RARA, RARB, RARG, RASA1, RASA3, RASSF1, RASSF2, RASSF3, RASSF4, RASSF5, RASSF6, RB1,
RBBP4, RBBP5, RBBP6, RBBP7, RBCK1, RBL1, RBL2, RBM10, RBPJ, RBX1, RCHY1, RCN1, RCN2, RDX, RECQL4, RECQL5, REL, RELA, RELB, REPS1, RET, RFC1, RFC2, RFC3, RFC4,
RFC5, RGL2, RGS12, RGS3, RHOT1, RHOT2, RIF1, RIMS1, RIMS2, RIN1, RIN2, RIN3, RING1, RIOK1, RIOK2, RIPK1, RIPK2, RIPK3, RLIM, RNF115, RNF126, RNF130, RNF14, RNF144B, RNF185,
RNF187, RNF2, RNF213, RNF31, RNF32, RNF40, RNF41, RNF7, RNF8, RNGTT, ROBO1, ROBO2, ROBO4, ROCK2, ROR1, RORA, ROS1, RPS27A, RPS6KA1, RPS6KA2, RPS6KA3, RPS6KA5, RPS6KB1, RPS6KB2, RPTOR,
RRP12, RUNX1, RUNX2, RUNX3, RUSC2, RUVBL1, RUVBL2, RXRA, RXRB, RYBP, RYK, RYR1, S100A4, S100A7, S100A8, S100A9, SAAL1, SACS, SASH1, SAV1, SCO2, SCYL2, SDK1, SEC13, SEC31B,
SEL1L, SELENBP1, SEMA7A, SF3B1, SF3B3, SGK1, SGK3, SGMS1, SGPL1, SH2B1, SH2B2, SH2B3, SH2D1A, SH2D2A, SH2D3A, SH2D3C, SH3BGRL, SH3BGRL3, SH3BP1, SH3BP2, SH3BP4, SH3GL2, SH3GL3, SH3GLB2, SH3KBP1,
SH3PXD2A, SHANK2, SHANK3, SHARPIN, SHB, SHBG, SHC1, SHC2, SHC3, SHC4, SHD, SHE, SIGLEC10, SIGLEC11, SIGLEC12, SIM2, SIRPA, SKIC2, SLA, SLA2, SLAMF6, SLC25A12, SLC25A13, SLC25A24, SLIT1,
SLIT2, SMARCA2, SMARCA4, SMARCA5, SMARCAD1, SMARCC1, SMARCC2, SMARCD1, SMARCD2, SMARCD3, SMURF1, SMURF2, SMYD2, SNAP25, SNAP29, SNCAIP, SNRK, SNRNP200, SNX9, SOCS1, SOCS6, SOCS7, SORBS1, SORBS2, SORBS3,
SOS1, SOS2, SPAG9, SPARCL1, SPEG, SPTA1, SPTAN1, SPTBN1, SPTLC1, SPTLC2, SPTLC3, SRC, SRCAP, SREBF1, SRGAP1, SRGAP2, SRP68, SRPK1, SRPK2, ST7, STAG1, STAG2, STAM, STAM2, STAP2,
STAT1, STAT2, STAT3, STAT4, STAT5A, STAT5B, STAT6, STIP1, STK11, STK24, STK26, STK3, STK39, STK4, STRAP, STRN, STRN3, STRN4, STUB1, STX1A, SUMO1, SUMO2, SUMO3, SUMO4, SUV39H1,
SUV39H2, SYK, SYNGAP1, SYT1, SYT11, TAB2, TAF15, TAF2, TAF5, TAL1, TAOK1, TAP1, TBC1D4, TBK1, TBL1X, TBL1XR1, TBL2, TBP, TBX5, TCERG1, TCF12, TCF3, TCF4, TEC, TFCP2,
TGFB1I1, TGFBR1, TGFBR2, TGM2, TGM3, THADA, THOC1, THRA, THRB, TIAM1, TJP1, TJP2, TLE1, TLN1, TLN2, TNC, TNFRSF10A, TNFRSF1A, TNIK, TNK1, TNK2, TNKS2, TNPO1, TNPO2, TNPO3,
TNS2, TNS3, TNS4, TOMM70, TONSL, TOP1, TOP2A, TOP2B, TOPORS, TOR4A, TP53, TP53BP2, TP63, TP73, TRADD, TRAF2, TRAF6, TRAIP, TRAP1, TREML1, TRIB1, TRIB3, TRIM21, TRIM24, TRIM25,
TRIM27, TRIM28, TRIM32, TRIM39, TRIM45, TRIM46, TRIM55, TRIM59, TRIM6, TRIM68, TRIP10, TRIP12, TRIP13, TRPC3, TRPM7, TRPV1, TRRAP, TSC2, TTC27, TTI1, TTI2, TULP4, TXN, TXNRD1, TYK2,
UACA, UBA52, UBASH3A, UBASH3B, UBB, UBD, UBL4A, UBR2, UHMK1, UHRF1, UHRF2, UNC119, UNC45A, UPF2, USF1, USP9X, UTP15, VAC14, VASP, VAV1, VAV2, VAV3, VCAM1, VCP, VDR,
VPREB1, VRK1, WAC, WAS, WASF1, WASF2, WASF3, WASL, WDR18, WDR26, WDR36, WDR48, WDR5, WDR77, WDR83, WEE1, WIPF1, WIPF2, WIPF3, WIPI1, WRN, WRNIP1, WWOX, WWP1, WWTR1,
XBP1, XIAP, XPO1, XPO4, XPO5, XPO6, XPO7, XPOT, XRCC3, YAP1, YES1, ZAP70, ZC3H7A, ZDHHC17, ZYX
